Organism: Xenopus laevis
Source: Gene Ontology annotations
Aspect: cellular component
Evidence codes: IEA electronic annotation

Genes annotated directly (2):
- sntg1.L: part of, IEA
- sntg2.L: part of, IEA

GO term: syntrophin complex
A protein complex that includes alpha-, beta1-, beta2-syntrophins and syntrophin-like proteins; the syntrophin complex binds to the second half of the carboxy-terminal domain of dystrophin; also associates with neuronal nitric oxide synthase.
Identifier: GO:0016013
Parent terms: is a plasma membrane protein complex; part of dystrophin-associated glycoprotein complex
